Synaptic term: postsynaptic endosome membrane
Species: Homo sapiens
Database: SynGO
GO term: GO:0098895

Annotated genes (1):
- STX12 (syntaxin 12): PMID 17145503 (cultneuron, confocal, antibody)
